PLEKHM3
Homo sapiens, miEAA, miRTarBase mature

microRNAs (69):
- hsa-miR-122-5p
- hsa-miR-1277-5p
- hsa-miR-129-5p
- hsa-miR-1304-3p
- hsa-miR-1307-3p
- hsa-miR-143-3p
- hsa-miR-143-5p
- hsa-miR-150-5p
- hsa-miR-186-5p
- hsa-miR-190a-3p
- hsa-miR-1915-3p
- hsa-miR-1976
- hsa-miR-20a-5p
- hsa-miR-2116-3p
- hsa-miR-223-5p
- hsa-miR-3135b
- hsa-miR-3194-3p
- hsa-miR-3652
- hsa-miR-3672
- hsa-miR-3688-5p
- hsa-miR-3692-3p
- hsa-miR-4264
- hsa-miR-4279
- hsa-miR-4284
- hsa-miR-4294
- hsa-miR-431-5p
- hsa-miR-4428
- hsa-miR-4430
- hsa-miR-4638-5p
- hsa-miR-4713-5p
- hsa-miR-4722-3p
- hsa-miR-4726-3p
- hsa-miR-4770
- hsa-miR-4772-3p
- hsa-miR-498-5p
- hsa-miR-5001-3p
- hsa-miR-5003-3p
- hsa-miR-5011-5p
- hsa-miR-504-3p
- hsa-miR-511-3p
- hsa-miR-5186
- hsa-miR-532-3p
- hsa-miR-5571-5p
- hsa-miR-5691
- hsa-miR-5693
- hsa-miR-5698
- hsa-miR-6088
- hsa-miR-622
- hsa-miR-6499-3p
- hsa-miR-6722-5p
- hsa-miR-6727-3p
- hsa-miR-6741-3p
- hsa-miR-6747-3p
- hsa-miR-6764-5p
- hsa-miR-6778-3p
- hsa-miR-6791-3p
- hsa-miR-6805-3p
- hsa-miR-6814-5p
- hsa-miR-6829-3p
- hsa-miR-6836-3p
- hsa-miR-6840-3p
- hsa-miR-6864-3p
- hsa-miR-6867-5p
- hsa-miR-6888-5p
- hsa-miR-6890-3p
- hsa-miR-765
- hsa-miR-766-5p
- hsa-miR-8055
- hsa-miR-924
